Compound: Kinome_473
Species: Homo sapiens
Database: DSigDB
Evidence: kinase inhibitor profiling, Roche panel

Targets (16):
- ABL1 (ABL proto-oncogene 1, non-receptor tyrosine kinase): Ki 0.501187 nM
- AURKA (aurora kinase A): Ki 3.16228 nM
- BLK (BLK proto-oncogene, Src family tyrosine kinase): Ki 3.16228 nM
- CSF1R (colony stimulating factor 1 receptor): Ki 1.58489 nM
- EPHA2 (EPH receptor A2): Ki 10.0 nM
- FGFR1 (fibroblast growth factor receptor 1): Ki 6.30957 nM
- FGFR3 (fibroblast growth factor receptor 3): Ki 10.0 nM
- FYN (FYN proto-oncogene, Src family tyrosine kinase): Ki 0.630957 nM
- JAK2 (Janus kinase 2): Ki 10.0 nM
- KIT (KIT proto-oncogene, receptor tyrosine kinase): Ki 5.01187 nM
- LCK (LCK proto-oncogene, Src family tyrosine kinase): Ki 12.5893 nM
- LYN (LYN proto-oncogene, Src family tyrosine kinase): Ki 2.51189 nM
- MET (MET proto-oncogene, receptor tyrosine kinase): Ki 10.0 nM
- NTRK1 (neurotrophic receptor tyrosine kinase 1): Ki 7.94328 nM
- NTRK2 (neurotrophic receptor tyrosine kinase 2): Ki 6.30957 nM
- SRC (SRC proto-oncogene, non-receptor tyrosine kinase): Ki 1.99526 nM
